AATF
Homo sapiens, Harmonizome dataset MSigDB Cancer Gene Co-expression Modules

apoptosis antagonizing transcription factor. The protein encoded by this gene was identified on the basis of its interaction with MAP3K12/DLK, a protein kinase known to be involved in the induction of cell apoptosis. This gene product contains a leucine zipper, which is a characteristic motif of transcription factors, and was shown to exhibit strong transactivation activity when fused to Gal4 DNA binding domain. Overexpression of this gene interfered with MAP3K12 induced apoptosis. [provided by RefSeq, Jul 2008] (NCBI Entrez Gene Database, 26574)

Link: http://www.broadinstitute.org/gsea/msigdb/cards/MORF_AATF
Set type: co-expressed gene
Association: gene-gene associations by co-expression of genes across collections of microarray samples
Measurement: gene expression by microarray or RNA-seq

Genes (205):
PWP1, PRKDC, ESYT1, UBE2L3, EIF3M, DHX38, LSM7, NUP62, PRKAG1, HNRNPC, SCARB1, COQ9, ILF2, CNP, BRD8, EPRS1, MLEC, ETF1, CASC3, SUMO4, AHSA1, AFG3L2, RPN1, TFAP4, DEK,
TRAPPC3, MMS19, SSRP1, ALG3, CEBPZ, SNRPA, IDH3B, CALM2, GTF2A2, CAPZA1, TUFM, CDK2, EIF2B5, MCM5, HADHB, FIBP, COPS5, KHDRBS1, XRCC5, STARD7, HDAC2, ICE1, HUWE1, XPO1, ASH2L,
RPA2, NUP188, NELFB, ZC3H15, PRPF31, FUS, POM121, OXA1L, HSPA8, METAP1, CLSTN1, CAD, ACTL6A, PSMB6, POLR2C, PHB1, MRPL9, CUL1, CCT2, SUMO2, BAZ1B, PIN1, NONO, USP5, POLR2A,
PSMB7, PRKCSH, TCOF1, EIF3I, ATXN10, BUB3, MFN2, DNAJC8, EIF3K, COPS6, TERF2IP, TIAL1, MTX1, GNL2, PUF60, DYRK2, HNRNPU, PDE6D, SSB, AGPAT1, SGTA, DDX18, PSMD2, SEPTIN7, ZBED1,
PHB2, PKMYT1, CSK, EIF1AX, SRRM1, ARFGAP2, EBP, VARS1, TP53BP1, ADSL, RNPS1, RUVBL1, MDH1, SFSWAP, HADH, SRRT, GPN1, HNRNPAB, LRPPRC, AIMP2, SERP1, IDH3A, PABPC4, EIF4H, VDAC3,
ALDH4A1, CS, SSBP1, CAPRIN1, NUCLEOLIN, MTOR, SAFB, SDHA, PSMB3, PABPN1, IK, NAP1L4, ARIH2, DDB1, MCM2, DDX39A, TXLNA, TIMM17A, WDR18, CYC1, ANAPC5, POLE3, SMNDC1, KDM3B, DAP3,
CTDNEP1, AATF, POLR2I, SNU13, IMMT, SET, HNRNPD, SMARCC2, XPO7, NUDC, CANX, TCEA1, PTDSS1, IARS1, USP1, PSMD3, SERBP1, RALY, YWHAQ, BMS1, DNAJC11, GLUD1, GPAA1, POP5, CNOT1,
DDX49, XPO6, ZNHIT3, RUVBL2, TRRAP, HNRNPA2B1, SNRNP200, KAT2A, ZPR1, NAE1, NUDT3, PREP, CCT4, LYPLA1, PRPF8, TEX261, RAD23A, ACLY, LSM2, DRG1, UBE2I, SART3, THOP1, VDAC2, ZZZ3,
PUM2, EIF6, PPP2CA, CNPPD1, CLNS1A
